Set: negative regulation of transcription factor import into nucleus (GO:0042992)
Species: Caenorhabditis elegans
Database: WormEnrichr library Coexpression Predicted GO Biological Process 2018
Set type: genes predicted for the term from their co-expression with genes already linked to it

Genes (200):
athp-2, dhc-1, vps-13D, ssl-1, smk-1, lin-41, pde-3, sqv-6, ipla-2, hecd-1, acr-5, pole-1, atg-9, sma-9, let-711, atm-1, glp-1, ama-1, olrn-1, lem-2, ehs-1, egl-10, eel-1, mtm-6, npr-14,
osm-3, hpo-11, unc-16, vab-1, unc-40, C31E10.5, depd-5, pac-1, lat-1, sut-2, tbc-8, M04F3.5, let-765, mtm-3, lin-38, sinh-1, ttc-7, pkc-1, sel-8, xpd-1, let-526, trp-2, pqe-1, mdt-17, mys-2,
sumv-2, pifk-1A, tra-1, sel-5, par-4, luc-7L3, tsg-101, pde-2, crh-1, daf-4, par-3, taf-6.2, egl-2, ark-1, trr-1, dhhc-8, kin-18, sur-2, unc-26, Y57A10A.31, itsn-1, met-1, cdk-12, arid-1, ten-1,
tol-1, clr-1, zyg-9, sam-10, unc-57, skn-1, zfp-1, xpc-1, ints-1, taf-2, fzr-1, rict-1, rabx-5, mel-28, sax-2, mcd-1, ncl-1, lin-36, ckr-2, jmjd-2, cand-1, daf-1, sqv-5, xrn-1, F22G12.4,
wnk-1, mgl-3, cogc-1, sea-2, dpy-28, frm-1, ego-2, unc-71, hrde-1, npp-9, grk-2, npp-3, daf-2, lin-59, chc-1, ZK524.4, kin-4, mca-3, rom-4, dot-1.1, pcf-11, set-9, W07E11.1, wve-1, daf-5,
snrp-200, ptp-3, set-16, unc-11, nmy-2, mrp-7, rbc-1, pad-1, cyld-1, lip-1, let-363, apc-17, snf-6, npp-14, mrck-1, unc-73, gpb-1, gpa-16, lin-7, sax-7, ced-1, psme-4, npp-7, cbp-1, cmtr-1,
max-2, lin-13, pigw-1, mrp-4, vps-11, egl-4, rimb-1, gap-3, tftc-1, zfh-2, ced-5, set-26, mnk-1, qui-1, tat-1, phkb-1, rga-4, tbc-14, nhr-6, plx-1, dyn-1, lpd-3, C01F1.6, mtm-9, unc-33,
num-1, K11H12.9, egl-27, hda-4, gld-4, rle-1, par-1, F55F10.1, unc-2, gck-4, tbc-17, lin-45, atf-7, nhl-2, ubr-5, unc-34, tub-2, hipr-1, efl-2, vps-50, spsb-1, tbc-20, fcho-1, rin-1, scc-2
